Disease: Ritscher-Schinzel syndrome
Species: Danio rerio
Database: Alliance of Genome Resources disease annotations
Description: A syndrome characterized by craniofacial (prominent occiputal and forehead, hypertelorism, ocular coloboma, cleft palate), cerebellar (Dandy-Walker malformation, cerebellar vermis hypoplasia) and cardiac (tetralogy of Fallot, atrial and ventricular septal defects) anomalies.
Identifier: DOID:0060565
Synonyms: 3C syndrome; CCC dysplasia; craniocerebellocardiac dysplasia; Dandy-Walker-like malformation with atrioventricular septal defect; RTSC
Parent terms: is a monogenic disease; is a atrial heart septal defect; is a Dandy-Walker syndrome; is a Multiple Abnormalities; is a Craniofacial Abnormalities
Child terms with annotated genes: Ritscher-Schinzel syndrome 1 (1); Ritscher-Schinzel syndrome 2 (1)
Evidence codes: IEA electronic annotation

Associated genes (3):
- vps35l (VPS35 endosomal protein sorting factor like): implicated via orthology, IEA based on VPS35L (Hsa), Vps35l (Mmu)
- dpysl5b (dihydropyrimidinase like 5b): implicated via orthology, IEA based on DPYSL5 (Hsa)
- dpysl5a (dihydropyrimidinase like 5a): implicated via orthology, IEA based on DPYSL5 (Hsa)

Further genes annotated to more specific terms (2):
- ccdc22 (CCC complex scaffolding subunit CCDC22)
- washc5 (WASH complex subunit 5)
